vinculin binding
Caenorhabditis elegans, Gene Ontology annotations

Binding to vinculin, a protein found in muscle, fibroblasts, and epithelial cells that binds actin and appears to mediate attachment of actin filaments to integral proteins of the plasma membrane.

Identifier: GO:0017166
Parent terms: is a cytoskeletal protein binding
Aspect: molecular function
Evidence codes: IPI physical interaction

Genes annotated directly (1):
- pxl-1 (Paxillin homolog 1): enables, IPI with deb-1 PMID:21633109
